GO term: retrograde protein transport, ER to cytosol
Species: Candida albicans SC5314
Database: Gene Ontology annotations
Description: The directed movement of unfolded or misfolded proteins from the endoplasmic reticulum to the cytosol through the translocon.
Identifier: GO:0030970
Synonyms: protein dislocation from ER; protein retrotranslocation, ER to cytosol; retrograde protein transport, endoplasmic reticulum to cytosol
Parent terms: is a protein transport; part of ERAD pathway
Aspect: biological process
Evidence codes: IBA biological aspect of ancestor

Genes annotated directly (2):
- CDC48 (AAA family ATPase): involved in, IBA
- CAALFM_CR10020CA (uncharacterized protein): involved in, IBA
